Organism: Homo sapiens
Source: ChEA3 tissue library, muscle
Content: genes co-expressed with the factor in samples of this tissue

Co-expressed genes (300):
KAT6A, FAM193A, NCOR1, KMT2C, PRDM2, EP400, KMT2A, GATAD2B, HECTD4, MECP2, ARID1B, RREB1, SETD2, HUWE1, CREBBP, TAF1, EP300, ANKHD1, DNAH1, CHD2, HTT, RBM33, ATXN7, PRPF8, KMT2D,
DENND11, KANSL1, TRRAP, TNRC6C, NR2C2, NPIPB4, ASH1L, SFSWAP, SMG1, SON, DNHD1, ZZEF1, PHF8, LRRC37A2, INO80D, DIP2A, LIG3, AFF1, UBN2, AP000347.2, SFMBT2, MAML1, SIN3A, PCNT, PHF12,
MDN1, RALGAPA2, EPB41, SYK, KIAA1217, ZXDC, MED13L, SECISBP2, LARP4B, CLMN, SLC13A4, SPATA31G1, MARCHF6, VPS13D, MRTFB, CDK5RAP2, HIVEP2, PHYKPL, SMG1P1, ZBTB16, RP11-274B21.1, FLRT1, HERC2, SPDYE16, HMBOX1,
NUP214, POGZ, BPTF, DIAPH1, STAG3, MDM4, CECR2, MIDEAS, RP11-188C12.2, KMT2E, CIITA, SETBP1, PER2, TMEM63A, UBR4, SYNE2, SP1, LONRF3, OBSCN, ELMO1, NUP153, KDM7A, TNRC6A, GIGYF2, INPP4A,
VPS53, NPIPB5, KAT6B, CARINH, INSR, TUT4, POLR2J3, SYT2, NFIA, CHD7, FOXK1, AKAP13, SYNE1, TCF7, CH17-472G23.4, SPDYE2, NOM1, MPV17L, SIK3, GTF2IP12, SNRK, FANCC, ZNF507, NIPBL, SYNRG,
ZNF318, SMG1P3, ACACB, ARHGEF7, POLE, AMOTL1, CDH23, NKTR, CXCR6, ANO2, CICP14, HDAC4, PHACTR4, ZNF767P, LRCH3, MED28, EHMT1, GARRE1, UVSSA, ARHGAP26, CELF1, DDI2, SRSF4, ZBTB20, ESR2,
CROCCP3, RALGAPA1, MTR, ZNF142, YLPM1, FGD2, BRD1, FGD5, VWF, RYR1, OGT, SMG1P4, ZNF236, SPTB, LATS1, NSD1, NUTM2G, CNOT1, USP31, NCOA6, MAP4, DOC2B, KDM2A, PREX2, RBM26,
CEP95, MFSD1P1, SPDYE5, STAB1, SMG1P5, RLIMP1, EMSY, SRCAP, RBSN, PLEKHM1P1, GPATCH2L, RORA, DMD, TNRC6B, USP54, NEB, TRPV1, SHROOM4, CLASP1, METTL16, SIMC1, DGKD, LMTK2, RP11-252A24.2, HMCN2,
AMOT, DIP2C-AS1, INPP5D, MYCBP2, ZNF398, CLIP1, SPDYE10, PKD1P6, MSL2, MYO5C, ITIH6, LCOR, STAG3L5P, BICRAL, NAA25, TTN, OTUD7B, PLEKHG1, BRAF, BCOR, ASXL2, RAB11FIP1P1, ZCCHC2, PPARGC1B, HELZ,
RIF1, MCM3AP, NPIPB3, DICER1, TSPYL6, MTMR3, USP36, TARBP1, ARL17A, FHIP1A, WDR91, SSH2, AGO2, NHLRC2, TRMT44, RC3H1, ARIH1, CYTH4, AF121897.4, ARHGAP32, TACC2, ZNF407, MTOR, HIPK1, BMS1P1,
USP24, ABCA10, ITGAD, RP11-213G2.3, SMYD4, FNBP4, GSE1, HERC2P9, CCDC88C, PCDHGB8P, RPTOR, DIDO1, PLEKHM3, ATP6V0A1, NRDE2, GPATCH8, ZC3H11A, HOOK3, AKAP9, ATAD2B, ATXN2, SLCO2B1, ABCA5, TTBK2, JARID2,
SOX6, KDM3B, RSKR, SPDYE6, PCDHGC4, CEP104, DUOX1, UBR5, ZFYVE26, ANGPT2, BAZ2B, ZNF814, RYR3, ZNF782, ESRP2, GTF2IP20, DOCK8, ZC3H6, BAZ2A, PPM1L, FAM184B, CASTOR2, TET2, NCOA1, PCDHGA8

Transcription factor: SPEN (spen family transcriptional repressor)
